# sympathetic ganglion development

Organism: Danio rerio
Source: FishEnrichr library Phenotype GeneRIF
Set type: genes linked to the term through PubMed papers that mention both

Genes (10):
sema6cb, tfap2a, erbb3b, sema6d, scn8aa, hand2, nrg1, nrg2a, kcnn1b, phox2bb
